# negative regulation of establishment of protein localization (GO:1904950)

Organism: Mus musculus
Source: miEAA, GO Annotations indirect mature

microRNAs (1):
mmu-miR-136-5p
